# p-coumarate 3-hydroxylase activity

Organism: Arabidopsis thaliana
Source: Gene Ontology annotations
Aspect: molecular function
Evidence codes: IDA direct assay; IMP mutant phenotype

Catalysis of the reaction: shikimate or quinate ester of p-coumaric acid + NADPH + H+ + O2 = caffeic acid conjugate (caffeoyl shikimic acid or chlorogenic acid) + H2O + NADP+.

Genes annotated directly (2):
- APX1 (ascorbate peroxidase 1): enables, IDA PMID:31040279
- CYP98A3 (cytochrome P450, family 98, subfamily A, polypeptide 3): enables, IDA PMID:11429408; IMP PMID:16377748

Identifier: GO:0046409
Parent terms: is a monooxygenase activity
